Organism: Rattus norvegicus
Source: Alliance of Genome Resources disease annotations
Evidence codes: IDA direct assay; IEA electronic annotation; IEP expression pattern; IMP mutant phenotype

Associated genes (34):
- Ccl2 (C-C motif chemokine ligand 2): implicated, IDA PMID:23154660
- Gp1ba (glycoprotein Ib platelet subunit alpha): marker via orthology, IEA based on GP1BA (Hsa)
- Gsr (glutathione-disulfide reductase): marker via orthology, IEA based on GSR (Hsa)
- Cd40lg (CD40 ligand): marker via orthology, IEA based on CD40LG (Hsa)
- Serpine1 (serpin family E member 1): implicated via orthology, IEA based on SERPINE1 (Hsa)
- Bdkrb1 (bradykinin receptor B1): implicated, IMP PMID:15878326
- Sod2 (superoxide dismutase 2): implicated via orthology, IEA based on SOD2 (Hsa)
- Ace (angiotensin I converting enzyme): implicated via orthology, IEA based on ACE (Hsa)
- RT1-Db2 (RT1 class II, locus Db2): implicated via orthology, IEA based on HLA-DRB1 (Hsa)
- Cd28 (Cd28 molecule): marker via orthology, IEA based on CD28 (Hsa)
- RT1-Db1 (RT1 class II, locus Db1): implicated via orthology, IEA based on HLA-DRB1 (Hsa)
- Plat (plasminogen activator, tissue type): implicated via orthology, IEA based on PLAT (Hsa)
- Epo (erythropoietin): implicated via orthology, IEA based on EPO (Hsa)
- Icam1 (intercellular adhesion molecule 1): implicated, IDA PMID:18796303
- Fas (Fas cell surface death receptor): marker via orthology, IEA based on FAS (Hsa)
- Tnf (tumor necrosis factor): implicated via orthology, IEA based on TNF (Hsa)
- Rbp4 (retinol binding protein 4): marker via orthology, IEA based on RBP4 (Hsa)
- Sod1 (superoxide dismutase 1): marker via orthology, IEA based on SOD1 (Hsa)
- Nos3 (nitric oxide synthase 3): marker, IEP PMID:29329611; IEP PMID:19241604
- Cxcl12 (C-X-C motif chemokine ligand 12): implicated via orthology, IEA based on CXCL12 (Hsa)
- Fn1 (fibronectin 1): implicated, IDA PMID:12716757
- Mmp14 (matrix metallopeptidase 14): marker via orthology, IEA based on MMP14 (Hsa)
- F3 (coagulation factor III, tissue factor): marker via orthology, IEA based on F3 (Hsa)
- Nos2 (nitric oxide synthase 2): implicated, IMP PMID:19587355 | marker, IEP PMID:19241604
- Itgam (integrin subunit alpha M): marker via orthology, IEA based on ITGAM (Hsa)
- Gch1 (GTP cyclohydrolase 1): implicated via orthology, IEA based on GCH1 (Hsa)
- Vegfa (vascular endothelial growth factor A): marker, IEP PMID:19241604 | implicated via orthology, IEA based on VEGFA (Hsa)
- Gpx1 (glutathione peroxidase 1): marker via orthology, IEA based on GPX1 (Hsa)
- Igfbp1 (insulin-like growth factor binding protein 1): implicated via orthology, IEA based on IGFBP1 (Hsa)
- Sparc (secreted protein acidic and cysteine rich): marker, IEP PMID:10625572
- Faslg (Fas ligand): marker via orthology, IEA based on FASLG (Hsa)
- Pon1 (paraoxonase 1): implicated via orthology, IEA based on PON1 (Hsa)
- Il1rn (interleukin 1 receptor antagonist): implicated via orthology, IEA based on IL1RN (Hsa)
- Ptk2b (protein tyrosine kinase 2 beta): implicated, IDA PMID:21926342

Further genes annotated to more specific terms (162):
A2m, Ace2, Acp1, Adipoq, Adm, Adrb3, Ager, Agt, Akr1b1, Akr1b1-ps1, Akr1b1-ps2, Akr1b1-ps3, Akt1, Aldh3b1, Aldh3b2, Aldh3b2l1, Aldh3b3, Ang, Ang2, Angpt1, Angpt2, Aoc3, Apoa4, Apob, Apoc3,
Apoe, Apoh, Aqp4, Atg7, Bcor, Bdnf, Becn1, Cald1, Calu, Casp3, Casp9, Cat, Ccl12, Ccl5, Ccn1, Ccn2, Cd34, Cd59b, Cdkal1, Cfb, Cfh, Cldn1, Clu, Col5a2, Col6a3,
Coro1c, Crp, Cxcl10, Cyba, Dll4, Edn1, Egfr, Eln, Elovl4, Eng, Enpp2, Ep300, F13a1, F7, Fgf2, Flt1, Fuca1, Gapdh, Gc, Ggt1, Gh1, Glo1, Glul, Gstm1, Gstm2,
Gstt1, H2-m10.6l, Hfe, Hgf, Hif1a, Hras, Igf1, Igf1r, Il10, Il18, Il1a, Il1b, Il6, Il6r, Ins1, Ins2, Insr, Ireb2, Itga2, Itga4, Itgb3, Kcnj10, Kdm1a, Keap1, Lta,
Map3k8, Mesp1, Mfn2, Mir126b, Mir21, Mir320a, Mir423, Mir499a, Mmp2, Mmp9, Mthfr, Mysm1, Nfe2l2, Ngf, Nos1, Nppa, Npr3, Nr3c1, Nutf2, Ocln, Pdgfb, Pdgfrb, Pdx1, Pf4, Pgf,
Pik3cg, Plk4, Pparg, Ppargc1a, Pten, Ptpn1, Retn, Robo1, RT1-A1, RT1-A2, RT1-B, RT1-Bb, RT1-CE1, RT1-CE11, RT1-CE14, RT1-CE16, RT1-CE2, RT1-M10-ps4, RT1-M2, RT1-S3, Serpina4, Serpinf1, Sgf29, Slit2, Sod3,
Srsf6, Thbs1, Timm44, Tlr4, Uts2, Vcam1, Vdr, Vps26a, Vtn, Vwf, Wfs1, Xrcc1

Disease: diabetic angiopathy
A peripheral vascular disease that is characterized by narrowing of the arteries as a complication arising from chronic diabetes.
Identifier: DOID:11713
Synonyms: diabetic angiopathies; diabetic microangiopathies; Diabetic Microangiopathy; diabetic peripheral angiopathy; diabetic vascular complication; diabetic vascular complications
Parent terms: is a peripheral vascular disease; is a Diabetes Complications; is a type 2 diabetes mellitus
Child terms with annotated genes: diabetic retinopathy (179)
